microRNA set: positive regulation of mast cell proliferation (GO:0070668)
Species: Mus musculus
Database: miEAA, GO Annotations indirect mature

microRNAs (33):
- mmu-miR-298-5p
- mmu-miR-222-3p
- mmu-miR-709
- mmu-miR-193b-3p
- mmu-miR-34b-5p
- mmu-miR-3095-5p
- mmu-miR-221-3p
- mmu-miR-297b-3p
- mmu-miR-10b-5p
- mmu-miR-135a-2-3p
- mmu-miR-466e-3p
- mmu-miR-5101
- mmu-miR-5135
- mmu-miR-339-5p
- mmu-miR-466a-3p
- mmu-miR-804
- mmu-miR-466l-3p
- mmu-miR-1195
- mmu-miR-706
- mmu-miR-665-3p
- mmu-miR-10a-5p
- mmu-miR-290a-5p
- mmu-miR-3089-5p
- mmu-miR-24-3p
- mmu-miR-208a-5p
- mmu-miR-151-5p
- mmu-miR-467g
- mmu-miR-149-5p
- mmu-miR-26a-5p
- mmu-miR-466d-3p
- mmu-miR-292a-5p
- mmu-miR-1199-5p
- mmu-miR-324-3p
